# Human papillomavirus type 39 E2 (gene: E2)

Organism: Homo sapiens
Source: Enrichr library Virus-Host PPI P-HIPSTer 2020
Set type: human proteins that interact, or are predicted to interact, with a virus or viral protein
Resource: http://phipster.org/

Genes (64):
- HNRNPM (heterogeneous nuclear ribonucleoprotein M)
- SF3B6 (splicing factor 3b subunit 6)
- CDK2 (cyclin dependent kinase 2)
- YWHAQ (tyrosine 3-monooxygenase/tryptophan 5-monooxygenase activation protein theta)
- LRRK2 (leucine rich repeat kinase 2)
- STAT1 (signal transducer and activator of transcription 1)
- FN1 (fibronectin 1)
- SFPQ (splicing factor proline and glutamine rich)
- STAT3 (signal transducer and activator of transcription 3)
- UBD (ubiquitin like modifier D)
- HNRNPDL (heterogeneous nuclear ribonucleoprotein D like)
- LARP7 (La ribonucleoprotein 7, transcriptional regulator)
- LILRB1 (leukocyte immunoglobulin like receptor B1)
- PFAS (phosphoribosylformylglycinamidine synthase)
- ATM (ATM serine/threonine kinase)
- GSK3B (glycogen synthase kinase 3 beta)
- TP53 (tumor protein p53)
- CELF6 (CUGBP Elav-like family member 6)
- SRC (SRC proto-oncogene, non-receptor tyrosine kinase)
- EGFR (epidermal growth factor receptor)
- NUCLEOLIN (nucleolin multifunctional protein)
- VCAM1 (vascular cell adhesion molecule 1)
- RB1 (RB transcriptional corepressor 1)
- YWHAZ (tyrosine 3-monooxygenase/tryptophan 5-monooxygenase activation protein zeta)
- SYVN1 (synoviolin 1)
- SRSF4 (serine and arginine rich splicing factor 4)
- YWHAG (tyrosine 3-monooxygenase/tryptophan 5-monooxygenase activation protein gamma)
- SRSF1 (serine and arginine rich splicing factor 1)
- RBM25 (RNA binding motif protein 25)
- APP (amyloid beta precursor protein)
- HNRNPA2B1 (heterogeneous nuclear ribonucleoprotein A2/B1)
- YWHAH (tyrosine 3-monooxygenase/tryptophan 5-monooxygenase activation protein eta)
- HNRNPA1 (heterogeneous nuclear ribonucleoprotein A1)
- RBL2 (RB transcriptional corepressor like 2)
- HSP90AA1 (heat shock protein 90 alpha family class A member 1)
- SUMO2 (small ubiquitin like modifier 2)
- CTNNB1 (catenin beta 1)
- HNRNPR (heterogeneous nuclear ribonucleoprotein R)
- MSN (moesin)
- PABPC1 (poly(A) binding protein cytoplasmic 1)
- TRIM28 (tripartite motif containing 28)
- SFN (stratifin)
- PTBP2 (polypyrimidine tract binding protein 2)
- BRD4 (bromodomain containing 4)
- HNRNPA3 (heterogeneous nuclear ribonucleoprotein A3)
- SREK1 (splicing regulatory glutamic acid and lysine rich protein 1)
- B2M (beta-2-microglobulin)
- CSNK2A1 (casein kinase 2 alpha 1)
- RPL24 (ribosomal protein L24)
- ARHGEF4 (Rho guanine nucleotide exchange factor 4)
- YWHAE (tyrosine 3-monooxygenase/tryptophan 5-monooxygenase activation protein epsilon)
- SBDS (SBDS ribosome maturation factor)
- VARS1 (valyl-tRNA synthetase 1)
- ELAVL1 (ELAV like RNA binding protein 1)
- GRB2 (growth factor receptor bound protein 2)
- ESR1 (estrogen receptor 1)
- SSB (small RNA binding exonuclease protection factor La)
- BOLL (boule RNA binding protein)
- RBL1 (RB transcriptional corepressor like 1)
- BRCA1 (BRCA1 DNA repair associated)
- SRSF5 (serine and arginine rich splicing factor 5)
- YWHAB (tyrosine 3-monooxygenase/tryptophan 5-monooxygenase activation protein beta)
- BAG3 (BAG cochaperone 3)
- U2AF2 (U2 small nuclear RNA auxiliary factor 2)
